# ZNF75D (zinc finger protein 75D)

Organism: Homo sapiens
Source: ChEA3 tissue library, innate immunity
Content: genes co-expressed with the factor in samples of this tissue

Co-expressed genes (300):
JMJD7-PLA2G4B, AC074338.4, RPL7AP2, RP11-645C24.6, RP11-147L13.7, RP11-98D18.7, ACTG1P22, DEFB135, RP11-60E8.3, H1-9P, AC002519.6, RP11-793H4.1, RPEP4, CTD-2036J7.1, AC005776.1, EVX2, AC098831.4, HMGB1P9, ZNF807P, MT1P3, USP17L23, USP17L7, CTD-3233P19.8, RPEL1, RP11-1212A22.7,
KLHL31, RP11-763B22.7, RP11-67P15.1, RPS4XP9, SUSD5, PCDHGA7, SHISA8, OACYLP, RP11-190C22.1, RP11-111F5.2, RP11-342M3.2, AC002075.4, SGCA, BRI3BPP1, RP11-420K14.6, PFN1P3, RP3-370M22.8, RP11-193H5.8, HSFY1, EIF3LP2, IFNWP2, AC108938.5, RPL23AP3, RP3-399J4.4, BMS1P16,
RP11-391L3.5, SDR16C6P, TACR1, ZNF813, FBXL4, IGHV3-53, PLGLB2, RPL12P29, RP11-539G18.1, RP11-295B17.6, TRIM60P18, ABCB11, SLC4A9, TNPO1P1, DHFR2, MESP1, CTD-3145H4.1, POU5F2, SLC35C1, TSSK3, P2RX5, ULK4P2, RP11-219A15.1, SELE, AKR1B10P2,
TEKT3, UGT1A7, RP11-311P8.2, KATNB1, TMSB10P1, ZNF587P1, SMARCAL1, ITPRID1, ERMARD, DAAM2, FAM163A, RPL21P39, SPAAR, UGT2B7, ELMOD3, USP17L2, CCDC73, RP11-927P21.5, NPM1P34, ZNF454, NTN5, IGHV1-24, RPL7AP30, INSC, USP26,
AC009487.6, GPR18, PDK2, RP11-318G8.2, FTLP6, DUX4L37, RPL23AP2, RP11-1305N21.3, HMCN2, RPS11P5, RP11-692N5.2, RPL21P33, PLGLB1, FGF22, PNLIPP1, YBX1P10, CCDC141, RP11-687F6.4, AKAP19, TTC27, RPL5P3, AP1G2, ZFP37, EEF1A1P3, RP11-367G18.2,
WDSUB1, RPL9P7, SLC41A3, TOE1, SCML4, DENND6A, B3GLCT, LYPD6B, CTSE, FRMPD3, NR2C1, C1orf210, CD79B, ST6GAL1, RP11-848G14.2, EDRF1, VPS39, ASMT, TSSK2, GRM7, CROCCP2, IGHG1, RPL7P44, RP11-927P21.7, EFHC2,
RP13-104F24.1, DUX4L50, SLC25A26, RP4-635E18.9, CCDC192, FBXO40, PFN1P2, DHRS12, NIF3L1, BARX2, RP3-393P12.1, CRTC3, RPL21P122, SSPN, AC006386.1, AC012005.1, DCAF5, ZNF468, RP11-351I24.3, RC3H2, BRAT1, RPL10P3, SLC1A1, CCDC81, BP-21201H5.1,
AC013474.4, RAD9B, RHOXF2, RPL21P7, PRMT8, IMPG2, LMNTD1, SYK, ZNF836, SLC22A9, TMEM154, CASQ2, CLDN10, RP13-93L13.2, TRBJ2-7, ZNF236, RP11-680E19.1, TMCO4, BTN2A2, KIAA1755, FTLP10, SIPA1L3, RP11-889L3.1, VWA7, TMPRSS11BNL,
CLLU1, AP4B1, TMEM239, SLA, PFN1P8, PDCD2, TMEM210, KLK7, C3orf86P, MIA2, AGBL1, TLR9, SULT1E1, WNK4, PROCA1, RP11-177B4.1, ABHD12B, LTV1, SOWAHD, PARGP1, LINC00674, ST7L, SACK1C, SPRY3, RFT1,
NUAK2, SPATA3, CLCN6, RP11-34P1.1, IL16, EPB41, SSX5, PHB1P20, NPC1L1, ST8SIA6, PALS2, RGP1, ZNF662, PROSER1, RP11-56B16.2, AL513412.1, HERC3, CDH26, CELA3B, RALGAPA1, AC009967.3, DPH6, TBC1D23, SHC1P2, ZSCAN25,
CFAP299, AC063976.7, WSCD2, RP11-1023L17.1, DGCR2, TAS2R4, CHMP4C, MASP2, IGHD, CEP57L1, NPIPB9, RP11-1277A3.2, TNFRSF13C, CPB1, RP11-134E15.2, BEND7, AC107081.1, KANSL3, PTPRB, ALAD, INTS6L, COL20A1, AC093642.5, ZNF430, HFE,
NIPSNAP3B, PDILT, ZMYM6, NPAP1P3, STX7, CDRT4, DYNC1I1, PVRIG, GLT8D2, MCCC2, CCT6A2P, NIP7, RP11-402P6.15, TRIM4, RP11-849H4.2, FBXL20, LBH, PLEKHN1, RPL18AP15, RSRP1, AC019109.1, HTR3B, C6orf136, IGHVII-23-1, TRAM2
